Organism: Homo sapiens
Source: DisGeNET, curated associations
Class: Neoplastic Process

Associated genes (61):
- BRAF (B-Raf proto-oncogene, serine/threonine kinase): score 0.31; CTD; 2 papers
- DIO3 (iodothyronine deiodinase 3): score 0.30; CTD; 1 papers
- DYNC1H1 (dynein cytoplasmic 1 heavy chain 1): score 0.30; CTD; 1 papers
- PPP2R5C (protein phosphatase 2 regulatory subunit B'gamma): score 0.30; CTD; 1 papers
- RET (ret proto-oncogene): score 0.30; CTD; 1 papers
- SNAI2 (snail family transcriptional repressor 2): score 0.30; CTD; 1 papers
- SNAI1 (snail family transcriptional repressor 1): score 0.30; CTD; 1 papers
- ZEB1 (zinc finger E-box binding homeobox 1): score 0.30; CTD; 1 papers
- NKX2-1 (NK2 homeobox 1): score 0.30; CTD; 0 papers
- WARS1 (tryptophanyl-tRNA synthetase 1): score 0.30; CTD; 1 papers
- CCDC6 (coiled-coil domain containing 6): score 0.30; CTD; 1 papers
- ZEB2 (zinc finger E-box binding homeobox 2): score 0.30; CTD; 1 papers
- BEGAIN (brain enriched guanylate kinase associated): score 0.30; CTD; 1 papers
- DIO3OS (DIO3 opposite strand upstream RNA): score 0.30; CTD; 1 papers
- WDR20 (WD repeat domain 20): score 0.30; CTD; 1 papers
- MIR127 (microRNA 127): score 0.30; CTD; 1 papers
- MIR134 (microRNA 134): score 0.30; CTD; 1 papers
- MIR136 (microRNA 136): score 0.30; CTD; 1 papers
- MIR154 (microRNA 154): score 0.30; CTD; 1 papers
- MIR299 (microRNA 299): score 0.30; CTD; 1 papers
- MIR323A (microRNA 323a): score 0.30; CTD; 1 papers
- MIR337 (microRNA 337): score 0.30; CTD; 1 papers
- MIR376C (microRNA 376c): score 0.30; CTD; 1 papers
- MIR369 (microRNA 369): score 0.30; CTD; 1 papers
- MIR370 (microRNA 370): score 0.30; CTD; 1 papers
- MIR376A1 (microRNA 376a-1): score 0.30; CTD; 1 papers
- MIR377 (microRNA 377): score 0.30; CTD; 1 papers
- MIR379 (microRNA 379): score 0.30; CTD; 1 papers
- MIR380 (microRNA 380): score 0.30; CTD; 1 papers
- MIR381 (microRNA 381): score 0.30; CTD; 1 papers
- MIR382 (microRNA 382): score 0.30; CTD; 1 papers
- MIR433 (microRNA 433): score 0.30; CTD; 1 papers
- MIR431 (microRNA 431): score 0.30; CTD; 1 papers
- MIR329-1 (microRNA 329-1): score 0.30; CTD; 1 papers
- MIR323B (microRNA 323b): score 0.30; CTD; 1 papers
- MIR409 (microRNA 409): score 0.30; CTD; 1 papers
- MIR412 (microRNA 412): score 0.30; CTD; 1 papers
- MIR410 (microRNA 410): score 0.30; CTD; 1 papers
- MIR376B (microRNA 376b): score 0.30; CTD; 1 papers
- MIR485 (microRNA 485): score 0.30; CTD; 1 papers
- MIR493 (microRNA 493): score 0.30; CTD; 1 papers
- MIR432 (microRNA 432): score 0.30; CTD; 1 papers
- MIR494 (microRNA 494): score 0.30; CTD; 1 papers
- MIR495 (microRNA 495): score 0.30; CTD; 1 papers
- MIR496 (microRNA 496): score 0.30; CTD; 1 papers
- MIR487A (microRNA 487a): score 0.30; CTD; 1 papers
- MIR539 (microRNA 539): score 0.30; CTD; 1 papers
- MIR376A2 (microRNA 376a-2): score 0.30; CTD; 1 papers
- MIR487B (microRNA 487b): score 0.30; CTD; 1 papers
- MIR411 (microRNA 411): score 0.30; CTD; 1 papers
- MIR654 (microRNA 654): score 0.30; CTD; 1 papers
- MIR655 (microRNA 655): score 0.30; CTD; 1 papers
- MIR656 (microRNA 656): score 0.30; CTD; 1 papers
- MIR758 (microRNA 758): score 0.30; CTD; 1 papers
- MIR770 (microRNA 770): score 0.30; CTD; 1 papers
- MIR300 (microRNA 300): score 0.30; CTD; 1 papers
- MIR543 (microRNA 543): score 0.30; CTD; 1 papers
- MIR889 (microRNA 889): score 0.30; CTD; 1 papers
- MIR1247 (microRNA 1247): score 0.30; CTD; 1 papers
- MIR1197 (microRNA 1197): score 0.30; CTD; 1 papers
- MIR1193 (microRNA 1193): score 0.30; CTD; 1 papers

Disease: Familial Nonmedullary Thyroid Cancer
UMLS: C3501844
